Organism: Macaca mulatta
Source: Gene Ontology annotations
Aspect: biological process
Evidence codes: IBA biological aspect of ancestor; IEA electronic annotation; ISS sequence or structural similarity

Genes annotated directly (2):
- ADGRG1 (adhesion G protein-coupled receptor G1): involved in, IEA; ISS
- NEXMIF (neurite extension and migration factor): involved in, IBA

GO term: negative regulation of neuron migration
Any process that stops, prevents or reduces the frequency, rate or extent of neuron migration.
Identifier: GO:2001223
Synonyms: negative regulation of neuron chemotaxis; negative regulation of neuronal migration
Parent terms: is a negative regulation of cell migration; is a regulation of neuron migration
Regulates: negatively regulates neuron migration
